DGIdb Drug Targets 2026
Organism: Homo sapiens
Source: Harmonizome
Sets of proteins targeted by drugs by data aggregation

PROKR2, PROKR1 (TRIAZINE COMPOUND PC10)
CXCR2 ([125I]CXCL7 (HUMAN))
FAAH, PTGS1, PTGS2 ((S)-ARN2508)
MGLL (MAGLI 432)
MGAM2, MGAM, SI, GAA (VOGLIBOSE)
SBK3, IRAK3, ULK1, TIE1, MET (COMPOUND R-16 [PMID: 21967808])
GHSR (IBUTAMOREN MESYLATE)
PTGIR (AFP-07)
GPC3 (ANTI-GLYPICAN 3/CD3 BISPECIFIC ANTIBODY ERY974)
RXFP3, RXFP4 (EUROPIUM-LABELLED RELAXIN-3-B/INSL5 A CHIMERA)
NPR2, GC, NPR1 (ERYTHRITYL TETRANITRATE)
NEK6, NEK7, ROCK1, ROCK2 (COMPOUND 22 [PMID: 20462760])
IRAK1, IRAK4 (COMPOUND 1 [WO2012007375])
IDO1 (IDO-1 INHIBITOR LY3381916)
CSF2 (HORSE ANTI-MOUSE ANTI-LYMPHOCYTE SERUM)
GNRHR (GONADORELIN HYDROCHLORIDE)
F2RL3 (GYPGQV-NH2)
CYP2C9 (COMPOUND 3 [PMID: 18255300])
HSD17B10 (CARBAZOLE)
HDAC2 (CINNAMIC ACID HYDROXAMATE)
PTAFR (PCA 4248)
MELK, MAPK8, MAPK9, MAPK10 (CC-401)
IFNG (THERAPEUTIC AUTOLOGOUS LYMPHOCYTES)
SIRPA, CD36, CD47 (THROMBOSPONDIN 1)
KCNN1 (SKA-20)
TBXA2R ([3H]SQ-29548)
KLKB1, F7 (COMPOUND 11 [PMID: 16413183])
OXTR (L-365,209)
PTH2R (TIP39-(7-39) (MOUSE))
PBRM1, VHL (MYELOID CELL LEUKEMIA 1 INHIBITOR PRT1419)
